developmental and epileptic encephalopathy, 68
Homo sapiens, GenCC gene-disease validity submissions

Identifier: MONDO:0032598

Genes (1):
- TRAK1 (trafficking kinesin protein 1): strong (autosomal recessive, PanelApp Australia) PMID:28364549 PMID:28924745
